GO term: efflux transmembrane transporter activity
Species: Canis lupus familiaris
Database: Gene Ontology annotations
Description: Enables the transfer of a specific substance or related group of substances from the inside of the cell to the outside of the cell across a membrane.
Identifier: GO:0015562
Synonyms: efflux permease activity; efflux transporter activity
Parent terms: is a transmembrane transporter activity
Child terms with annotated genes: borate efflux transmembrane transporter activity (1)
Aspect: molecular function
Evidence codes: IBA biological aspect of ancestor; IEA electronic annotation

Genes annotated directly (1):
- XPR1 (xenotropic and polytropic retrovirus receptor 1): enables, IBA; IEA

Genes annotated directly: enables, IEA (10):
- ABCB1 (ATP binding cassette subfamily B member 1)
- ABCB5 (ATP binding cassette subfamily B member 5)
- ABCB6 (ATP binding cassette subfamily B member 6)
- ABCC1 (ATP binding cassette subfamily C member 1)
- ABCC5 (ATP binding cassette subfamily C member 5)
- ABCG2 (ATP binding cassette subfamily G member 2)
- GJA1 (gap junction protein alpha 1)
- SLC17A3 (solute carrier family 17 member 3)
- SLC22A2 (solute carrier family 22 member 2)
- SLC29A4 (solute carrier family 29 member 4)

Further genes annotated to more specific terms (1):
SLC4A11
